Organism: Homo sapiens
Source: ChEA3 tissue library, urinary
Content: genes co-expressed with the factor in samples of this tissue

Co-expressed genes (300):
LRFN1, MAPK8IP2, FOXB1, ISL2, URB2, MNX1, INSM1, HMX1, SMIM45, ZNF282, SP9, RP11-578F21.10, LRP3, HASPIN, ZNF536, CERS1, FZD9, GEMIN4, JPH3, RPL4P5, GTF3C4, HRK, AC093698.1, KIF26A, EPHA8,
NPTX1, TWNK, EDC3, MBD3, LINC02693, RGS9BP, NKX2-4, E2F1, RASL10B, TLX1, KRTAP19-1, YY1, FOXO3B, RP11-424C20.2, GBX2, AC002069.5, TCAF1P1, BCOR, ZBED4, HSP90AA2P, LRRC47, SLC35F1, FSCN1P1, RP5-1107A17.2, RP11-2C24.5,
NLE1, PHB1P11, CTD-2375G15.1, CNNM1, CTB-88F18.2, MIEF1, ARHGDIA, HMX3, ZNF598, NBPF17P, FOXE3, ZNF574, SCAF1, DMRTA2, AJM1, DPF1, NPM1P14, GATA6, SLFN11, PRRC2A, RPL9P18, KRT18P17, ATP1A3, SOCS7, ESPL1,
NOC2L, SETP14, RP11-710M11.1, XRCC3, EEF1A1P8, ZNF703, REEP2, RP11-293B20.2, ZC3H4, E2F2, TAF5L, DLX4, GTPBP3, MAP3K10, TUBBP1, DAXX, SPEN, PRRT4, NOP56, LMTK1, AC009299.5, GJC2, PBX2P1, TBL3, EN2,
FKBP4P6, KMT2B, RP11-627K11.1, SLC30A10, FCGR2A, ZNF473, RPL3P8, METTL8P1, SUV39H1, CASKIN1, RP11-144L1.8, AC003006.7, PRR18, CTB-33G10.1, PCDHA14, CTD-2571E19.3, KDM5C, SMG8, TLE3, PHF13, SLC25A1P3, NPPC, LHX2, EEF1A1P2, IGF2BP1,
FEM1AP2, CTU1, TUBB8P4, PRPF8, BEND4, MAZ, RBM42, CSK, SENP3, RP11-90H3.1, LHFPL4, GSC2, EIF4A1P7, RAB39A, KCTD15, TIGD5, LMTK2, NXT1P1, GNG13, SBF1, GAPDHP2, DHX37, PELP1, NKX2-5, RPL27AP5,
KRT8P7, ZIC2, SMIM13, ZXDA, RPSAP46, RPS26P28, FAM90A14, EEF1GP5, P2RY11, GATA4, FOXI3, KIF4B, RPL6P27, GBP1P1, ASPNAT, AC037459.4, RBM20, GJD2, ADNP2, PROB1, DNAAF5, ADIPOR1P2, SKI, PKNOX2, POLD1,
ETF1P1, UTF1, ZNF687, NOXO1, DHX30, HMGB2P1, MDC1, DUS3L, RP11-889L3.1, AEN, RNPS1P1, NTN3, B3GALT6, FBXL19, RPSAP4, H2AC3P, FMR1, AMH, RPL7P54, FNDC8, XRCC6P2, ACTMAP, ESRRAP1, RPS2P6, HSPA8P8,
FOXD1, ACTBP8, FASTK, NF1P5, GGN, PKD1P6, RP11-12D5.5, RPRM, FEV, RIMS4, BICC1, RP3-347M6.2, LBX1, RP11-125H8.1, TMEM105, RP11-476M19.1, ZNF142, TP73, BRSK2, ELK2AP, RP11-536P16.5, PRELID3BP6, EIF4A1P1, EEF1A1P9, RPSAP2,
AP000354.2, JPH1, CDT1, HCN2, PKDREJ, RPL7AP73, BCORL1, GRK6, PHB1P3, TBPL2, AC006538.4, AC003002.4, RP11-254A17.1, TCOF1, NKX3-2, BARHL2, TRIM9, ZNF646, CHCHD2P6, NBPF25P, DGKZP1, SETD1A, LSM11, RPL7AP30, HIC2,
CCDC166, KCNJ11, RP11-206P5.2, ADAT3, FAM90A5, DDX54, FAXC, DHX34, ZNF807P, FBXL14, BSN, ATP5MF-PTCD1, RPS4XP8, DNAJB5P1, CAPN15, FXR2, KLHL11, TICRR, RCC2P7, PRR7, PDCD2L, SENP3-EIF4A1, HSP90AA4P, KCNC1, WIZP1,
CEP57L1P1, MCM7, SCAND3, GBX1, PFAS, MAP1S, ENTR1, PANK4, CHERP, AFG2B, FKRP, BTBD6, CPLANE2, MANEAL, CDCA5, RP11-83J16.1, ADAM11, HES4, PKN1, RRP7A, SNAP47, IRF2BP1, SDK2, CTD-2033A16.2, GTSE1

Transcription factor: TLX3 (T cell leukemia homeobox 3)
